Organism: Rattus norvegicus
Source: Gene Ontology annotations
Aspect: biological process
Evidence codes: IEA electronic annotation; ISO sequence orthology

Genes annotated directly (1):
- Bend3 (BEN domain containing 3): involved in, IEA; ISO

Further genes annotated to more specific terms (40):
Prxl2c Stat3 Esrrb Psen1 Arnt Trem2 Gpd1 Map2k1 Il4 Myc Prkaa2 Tafazzin Ins2 Gck Ndufc2 Ppara Ifng P2rx7 Zbtb20 Vcp Adcy10 Hnf1a Pid1 Hif1a Prkn
Tmsb4x Uchl1 App Igf1 Slc25a12 Slc4a4 Mlxipl Eno1 Insr Sirt1 Mif Htr2a Pfkfb1 Src Prkaa1

GO term: positive regulation of ATP metabolic process
Any process that activates or increases the frequency, rate or extent of ATP metabolic process.
Identifier: GO:1903580
Synonyms: positive regulation of ATP metabolism; up regulation of ATP metabolic process; up regulation of ATP metabolism; up-regulation of ATP metabolic process; up-regulation of ATP metabolism; upregulation of ATP metabolic process
Parent terms: is a positive regulation of purine nucleotide metabolic process; is a regulation of ATP metabolic process
Regulates: positively regulates ATP metabolic process
Child terms with annotated genes: positive regulation of glycolytic process (24); positive regulation of ATP biosynthetic process (17)
